Organism: Rattus norvegicus
Source: Gene Ontology annotations
Aspect: biological process
Evidence codes: IBA biological aspect of ancestor; ISO sequence orthology

Genes annotated directly (4):
- Cel (carboxyl ester lipase): involved in, IBA; ISO
- Copa (coat protein complex I subunit alpha): acts upstream of or within, ISO
- Aqp5 (aquaporin 5): involved in, ISO
- Aqp1 (aquaporin 1): involved in, ISO

GO term: pancreatic juice secretion
The regulated release of pancreatic juice by the exocrine pancreas into the upper part of the intestine. Pancreatic juice is slightly alkaline and contains numerous enzymes and inactive enzyme precursors including alpha-amylase, chymotrypsinogen, lipase, procarboxypeptidase, proelastase, prophospholipase A2, ribonuclease, and trypsinogen. Its high concentration of bicarbonate ions helps to neutralize the acid from the stomach.
Identifier: GO:0030157
Parent terms: is a body fluid secretion; is a digestive system process; is a secretion by tissue
